spermatogenic failure 60
Danio rerio, Alliance of Genome Resources disease annotations

A spermatogenic failure that is characterized by male infertility due to nonobstructive azoospermia that has material basis in homozygous or compound heterozygous mutation in the TERB1 gene on chromosome 16q22.1.

Identifier: DOID:0112355
Synonyms: SPGF 60; SPGF60
Parent terms: is a autosomal recessive disease; is a spermatogenic failure; is a azoospermia
Evidence codes: IEA electronic annotation

Associated genes (1):
- terb1 (telomere repeat binding bouquet formation protein 1): implicated via orthology, IEA based on TERB1 (Hsa)
